Compound: VATALANIB
Species: Homo sapiens
Database: DGIdb

Targets (14):
- AR (androgen receptor): DTC
- CSF1R (colony stimulating factor 1 receptor): inhibitor; CIViC, ChEMBL, DTC
- EGFR (epidermal growth factor receptor): TTD
- FLT1 (fms related receptor tyrosine kinase 1): inhibitor; ChEMBL, DTC, GuideToPharmacology, MyCancerGenome, TALC, TdgClinicalTrial
- FLT4 (fms related receptor tyrosine kinase 4): inhibitor; ChEMBL, DTC, GuideToPharmacology, MyCancerGenome, TTD, TdgClinicalTrial
- FRK (fyn related Src family tyrosine kinase): DTC
- KDR (kinase insert domain receptor): inhibitor; ChEMBL, DTC, GuideToPharmacology, MyCancerGenome, TALC, TTD, TdgClinicalTrial
- KIT (KIT proto-oncogene, receptor tyrosine kinase): inhibitor; ChEMBL, DTC, TALC, TdgClinicalTrial
- NFE2L2 (NFE2 like bZIP transcription factor 2): DTC
- PDGFRA (platelet derived growth factor receptor alpha): inhibitor; ChEMBL, DTC, TdgClinicalTrial
- PDGFRB (platelet derived growth factor receptor beta): inhibitor; ChEMBL, DTC, GuideToPharmacology, TALC, TdgClinicalTrial
- PTPRB (protein tyrosine phosphatase receptor type B): CIViC
- RPS6KB1 (ribosomal protein S6 kinase B1): DTC
- STK3 (serine/threonine kinase 3): DTC
